Set: NFE2L2 (human)
Species: Homo sapiens
Database: Enrichr library TRANSFAC and JASPAR PWMs
Set type: genes with a predicted binding motif of a transcription factor near the promoter
Resource: http://jaspar.genereg.net/html/DOWNLOAD/

Genes (84):
ABHD12, ADI1, ATP5PO, ATP6V1G2-DDX39B, AVIL, BCL2L15, BRD2, C7orf57, CBR4, CCNH, CEP85, CMA1, COQ6, CYP21A2, DDX39B, DIRAS3, EHMT2, EPB41, FCGR1BP, FERRY3, FLOT1, FOXO4, GAS7, GNL1, GPHRB,
GTPBP6, HCG26, HCP5, HIRIP3, HLA-E, HM13, LINC00685, LOC401242, LSM2, MAGOH, MIGA2, MILR1, MIR3648-1, MIR3687, NBPF14, NEU1, NME1, NME1-NME2, NME2, NOTCH4, PRDM9, PRKRIP1, PROM1, PRRC2A, REXO1L1P,
REXO1L2P, RFLNB, RIMBP3B, RMND1, RNF39, RPL13P5, RPLP0, SCNN1G, SLC13A4, SLC25A26, SLC29A3, SNAP91, SNORA23, SNORD92, SNRPD2P2, STARD10, SYN3, TCF19, TFAP4, TIMM50, TMEM221, TNF, TNXB, TRAF2, TRIM26,
TRIM40, TTTY5, VARS1, WASHC2A, ZBBX, ZFP57, ZNF347, ZNF473, ZNF480
